Gene list: CDKN1B
Species: Homo sapiens
Database: Harmonizome dataset Pathway Commons Protein-Protein Interactions
Description: cyclin-dependent kinase inhibitor 1B (p27, Kip1). This gene encodes a cyclin-dependent kinase inhibitor, which shares a limited similarity with CDK inhibitor CDKN1A/p21. The encoded protein binds to and prevents the activation of cyclin E-CDK2 or cyclin D-CDK4 complexes, and thus controls the cell cycle progression at G1. The degradation of this protein, which is triggered by its CDK dependent phosphorylation and subsequent ubiquitination by SCF complexes, is required for the cellular transition from quiescence to the proliferative state. Mutations in this gene are associated with multiple endocrine neoplasia type IV (MEN4). [provided by RefSeq, Apr 2014] (NCBI Entrez Gene Database, 1027)
Link: http://www.ncbi.nlm.nih.gov/gene/1027
Set type: interacting protein
Association: protein-protein associations from low-throughput or high-throughput protein-protein interaction data
Measurement: association by data aggregation

Genes (259):
AAR2, ABL1, ACTR3, AHNAK, AKT1, AKT2, AKT3, ANAPC1, ANAPC10, ANAPC11, ANAPC2, ANAPC4, ANAPC5, ANAPC7, ANXA4, ANXA8, ANXA8L1, ARF4, ARHGDIA, AURKA, BSG, C2CD5, CA2, CABLES1, CABLES2,
CAMK1, CAMK2A, CAPZA2, CASP8, CCNA1, CCNA2, CCNB1, CCNB2, CCND1, CCND2, CCND3, CCNE1, CCNE2, CCNH, CCNJ, CCNO, CCP110, CCT2, CCT3, CCT4, CCT5, CCT6A, CCT7, CCT8, CDC16,
CDC20, CDC23, CDC25C, CDC26, CDC27, CDC34, CDC6, CDK1, CDK13, CDK17, CDK18, CDK2, CDK3, CDK4, CDK5, CDK5R1, CDK6, CDK7, CDKN1A, CDKN1C, CDKN2A, CDKN2B, CDKN2C, CDKN2D, CDT1,
CHUK, CKS1B, CKS2, COPS5, CORO1C, CPS1, CREBBP, CSNK2A1, CUL1, CUL4A, DCLK3, DDB1, DDX17, DDX5, DYNC1H1, E2F1, E2F2, E2F3, E2F4, E2F5, EEF1A2, EFTUD2, EIF4A1, ELAVL1, EP300,
ESPL1, EZR, FBXO7, FIBP, FOLR1, FOXO1, FZR1, GDI2, GLUD1, GMNN, GNAI2, GNB1, GNB2, GNB4, GOLGA2, GRB2, H1-1, H1-5, HIPK2, HNF4A, HNRNPA1, HNRNPA1L2, HNRNPD, HNRNPU, HSP90AA1,
HSP90AB1, IDE, IMPDH2, IQGAP1, IRF1, ITGAV, ITGB3, JAK2, KAT2B, KIF24, KPNA1, KPNA2, KPNA3, KPNA4, KPNA5, KPNA6, LYN, MAD1L1, MAPK1, MAPK10, MAPK15, MAPK3, MAPK8, MAX, MCM2,
MCM3, MCM4, MCM5, MCM6, MCM7, MCM8, MISP, MNAT1, MYC, NEXN, NONO, NSUN2, NUP50, NUTF2, ORC1, ORC2, ORC3, ORC4, ORC5, ORC6, PALM2AKAP2, PDLIM7, PGK1, PHGDH, PIM1,
PIN1, PKM, PKMYT1, PPIA, PPL, PPP1CA, PPP1CB, PPP1CC, PPP1R12A, PRKAA1, PRPF8, PSMB1, PTGES3, RAN, RB1, RBL1, RBL2, RBX1, RCHY1, RHOA, RHOB, RHOC, RNF123, RPS6KA1, SCML2,
SEPTIN9, SERPINB5, SGK1, SKP1, SKP2, SNRNP200, SNRNP40, SPDYA, SPECC1, SPRR2A, SPRR2B, SPRR2E, SPTBN2, SRC, SSBP1, STIP1, STMN1, SVIL, TAF1, TCOF1, TCP1, TERT, TFDP1, TFDP2, TJP1,
TMEM94, TMOD3, TRAF2, TRAP1, TRIM21, TRIM29, TSC1, TSC2, TXN, TYMP, UBA1, UBAC1, UBB, UBC, UBE2B, UBE2C, UBE2D1, UBE2D2, UBE2E1, UBE3A, UCHL1, UHMK1, USP3, VCP, VTN,
WEE1, XPO1, YES1, YWHAB, YWHAE, YWHAG, YWHAH, YWHAQ, YWHAZ
